# GOBP_CARDIAC_CHAMBER_DEVELOPMENT

Organism: Homo sapiens
Source: MSigDB 2026.2.Hs, GO biological process

cardiac chamber development

Members (111):
- ACVR1 (activin A receptor type 1)
- ADAMTS19 (ADAM metallopeptidase with thrombospondin type 1 motif 19)
- ADGRG6 (adhesion G protein-coupled receptor G6)
- ADPRHL1 (ADP-ribosylhydrolase like 1)
- ANK2 (ankyrin 2)
- APLNR (apelin receptor)
- BMP10 (bone morphogenetic protein 10)
- BMP2 (bone morphogenetic protein 2)
- BMP4 (bone morphogenetic protein 4)
- BMP5 (bone morphogenetic protein 5)
- BMP7 (bone morphogenetic protein 7)
- BMPR1A (bone morphogenetic protein receptor type 1A)
- BMPR2 (bone morphogenetic protein receptor type 2)
- CITED2 (Cbp/p300 interacting transactivator with ED-rich tail 2)
- CPE (carboxypeptidase E)
- CRELD1 (CRELD disulfide isomerase 1)
- DAND5 (DAN domain BMP antagonist family member 5)
- DLL4 (delta like canonical Notch ligand 4)
- DSP (desmoplakin)
- EDNRA (endothelin receptor type A)
- ENG (endoglin)
- FGF8 (fibroblast growth factor 8)
- FGFR2 (fibroblast growth factor receptor 2)
- FHL2 (four and a half LIM domains 2)
- FKBP1A (FKBP prolyl isomerase 1A)
- FOXF1 (forkhead box F1)
- FOXH1 (forkhead box H1)
- GATA3 (GATA binding protein 3)
- GATA4 (GATA binding protein 4)
- GATA6 (GATA binding protein 6)
- GJA5 (gap junction protein alpha 5)
- GSK3A (glycogen synthase kinase 3 alpha)
- HAND1 (heart and neural crest derivatives expressed 1)
- HAND2 (heart and neural crest derivatives expressed 2)
- HECTD1 (HECT domain E3 ubiquitin protein ligase 1)
- HES1 (hes family bHLH transcription factor 1)
- HEY1 (hes related family bHLH transcription factor with YRPW motif 1)
- HEY2 (hes related family bHLH transcription factor with YRPW motif 2)
- HEYL (hes related family bHLH transcription factor with YRPW motif like)
- ID2 (inhibitor of DNA binding 2)
- ISL1 (ISL LIM homeobox 1)
- JAG1 (jagged canonical Notch ligand 1)
- KCNK2 (potassium two pore domain channel subfamily K member 2)
- LRP2 (LDL receptor related protein 2)
- MAML1 (mastermind like transcriptional coactivator 1)
- MATR3 (matrin 3)
- MDM4 (MDM4 regulator of p53)
- MED1 (mediator complex subunit 1)
- MEF2C (myocyte enhancer factor 2C)
- MESP1 (mesoderm posterior bHLH transcription factor 1)
- MIR1-1 (microRNA 1-1)
- MYBPC3 (myosin binding protein C3)
- MYH6 (myosin heavy chain 6)
- MYH7 (myosin heavy chain 7)
- MYL2 (myosin light chain 2)
- MYL3 (myosin light chain 3)
- NACA (nascent polypeptide associated complex subunit alpha)
- NKX2-5 (NK2 homeobox 5)
- NOG (noggin)
- NOS3 (nitric oxide synthase 3)
- NOTCH1 (notch receptor 1)
- NOTCH2 (notch receptor 2)
- NPHP3 (nephrocystin 3)
- NPY2R (neuropeptide Y receptor Y2)
- NPY5R (neuropeptide Y receptor Y5)
- NRG1 (neuregulin 1)
- NRP1 (neuropilin 1)
- NRP2 (neuropilin 2)
- PARVA (parvin alpha)
- PAX8 (paired box 8)
- PDE2A (phosphodiesterase 2A)
- PKP2 (plakophilin 2)
- POU4F1 (POU class 4 homeobox 1)
- PROX1 (prospero homeobox 1)
- RBP4 (retinol binding protein 4)
- RBPJ (recombination signal binding protein for immunoglobulin kappa J region)
- ROBO1 (roundabout guidance receptor 1)
- ROBO2 (roundabout guidance receptor 2)
- RYR2 (ryanodine receptor 2)
- SALL1 (spalt like transcription factor 1)
- SCN5A (sodium voltage-gated channel alpha subunit 5)
- SEMA3C (semaphorin 3C)
- SFRP2 (secreted frizzled related protein 2)
- SHOX2 (SHOX homeobox 2)
- SLIT2 (slit guidance ligand 2)
- SLIT3 (slit guidance ligand 3)
- SMAD4 (SMAD family member 4)
- SMAD6 (SMAD family member 6)
- SMAD7 (SMAD family member 7)
- SOX11 (SRY-box transcription factor 11)
- SOX4 (SRY-box transcription factor 4)
- STRA6 (signaling receptor and transporter of retinol STRA6)
- TBX1 (T-box transcription factor 1)
- TBX2 (T-box transcription factor 2)
- TBX20 (T-box transcription factor 20)
- TBX5 (T-box transcription factor 5)
- TEK (TEK receptor tyrosine kinase)
- TGFB1 (transforming growth factor beta 1)
- TGFB2 (transforming growth factor beta 2)
- TGFBR1 (transforming growth factor beta receptor 1)
- TGFBR2 (transforming growth factor beta receptor 2)
- TGFBR3 (transforming growth factor beta receptor 3)
- TMEM65 (transmembrane protein 65)
- TNNC1 (troponin C1, slow skeletal and cardiac type)
- TNNI3 (troponin I3, cardiac type)
- TNNT2 (troponin T2, cardiac type)
- TPM1 (tropomyosin 1)
- WNT11 (Wnt family member 11)
- WNT5A (Wnt family member 5A)
- ZFPM1 (zinc finger protein, FOG family member 1)
- ZFPM2 (zinc finger protein, FOG family member 2)

Exact source: GO:0003205
